# regulation of phenotypic switching (GO:1900239)

Organism: Homo sapiens
Source: miEAA, GO Annotations mature

microRNAs (3):
hsa-miR-199b-5p, hsa-miR-143-3p, hsa-miR-145-5p
